Gene set: Decreased Systemic Arterial Systolic Blood Pressure MP:0006264
Species: Mus musculus
Database: Enrichr library MGI Mammalian Phenotype Level 4 2024
Set type: genes associated with a phenotype
Resource: http://www.informatics.jax.org/

Genes (41):
- Abcb10 (ATP-binding cassette, sub-family B member 10)
- Abcb4 (ATP-binding cassette, sub-family B member 4)
- Ace (angiotensin I converting enzyme)
- Acta2 (actin alpha 2, smooth muscle, aorta)
- Adra1b (adrenergic receptor, alpha 1b)
- Adra1d (adrenergic receptor, alpha 1d)
- Agt (angiotensinogen)
- Agtr1a (angiotensin II receptor, type 1a)
- Alpk3 (alpha-kinase 3)
- Asnsd1 (asparagine synthetase domain containing 1)
- Atp6ap2 (ATPase, H+ transporting, lysosomal accessory protein 2)
- Ckmt2 (creatine kinase, mitochondrial 2)
- Cnnm2 (cyclin M2)
- Cybb (cytochrome b-245, beta polypeptide)
- Ddc (dopa decarboxylase)
- Drd3 (dopamine receptor D3)
- Dusp1 (dual specificity phosphatase 1)
- Egln3 (egl-9 family hypoxia-inducible factor 3)
- Ephx2 (epoxide hydrolase 2, cytoplasmic)
- Ghr (growth hormone receptor)
- Gla (galactosidase, alpha)
- Ighmbp2 (immunoglobulin mu DNA binding protein 2)
- Lepr (leptin receptor)
- Mir145a (microRNA 145a)
- Nlrp6 (NLR family, pyrin domain containing 6)
- Nos2 (nitric oxide synthase 2, inducible)
- Nox1 (NADPH oxidase 1)
- Pdc (phosducin)
- Phex (phosphate regulating endopeptidase homolog, X-linked)
- Ppara (peroxisome proliferator activated receptor alpha)
- Ppp1r14a (protein phosphatase 1, regulatory inhibitor subunit 14A)
- Ptger1 (prostaglandin E receptor 1 (subtype EP1))
- Ptprc (protein tyrosine phosphatase receptor type C)
- REN
- Rgs5 (regulator of G-protein signaling 5)
- Spp1 (secreted phosphoprotein 1)
- Slc12a1 (solute carrier family 12, member 1)
- Stk39 (serine/threonine kinase 39)
- Umod (uromodulin)
- Vdr (vitamin D (1,25-dihydroxyvitamin D3) receptor)
- Wnk4 (WNK lysine deficient protein kinase 4)
